# ZIK1 (zinc finger protein interacting with K protein 1)

Organism: Homo sapiens
Source: ChEA3 tissue library, hematopoietic
Content: genes co-expressed with the factor in samples of this tissue

Co-expressed genes (300):
REREP2Y, DEFB105B, SAMD11P1, RPL23AP64, CTD-2224J9.8, CTB-60B18.17, AL139333.1, HNRNPA1P36, OR13A1, GPR82, RPL7P17, KYNUP1, RP11-77O7.1, RP13-395E19.4, RP11-428G5.4, ETV6, RP11-2P2.1, RP11-236P24.1, HERC2P7, RPL23AP6, SMIM18, NUP54, AKAP12, CAND2, AC009237.11,
HMGN2P11, HMGN2P34, ZMYND8, MAGOH2P, CCND3P1, DNAJC19P5, SYDE2, SPIDR, SERINC5, USP9YP21, NDUFAF4P4, USP22, TMEM131L, NPHP1, RP1-232L24.2, ADRB3, RP11-215C7.3, SLC22A16, DUSP19, DET1, PARP12, ESR2, DNAJC18, AC008592.3, ZNF283,
HMGN2P30, AC016712.1, PDE6B, KATNBL1, HMGN2P41, CTD-2377D24.2, RPL7L1P4, SYNPO2L, PRRT2, AC025335.1, CRY1, ROM1, SLC30A2, DZANK1, NMD3P2, SLC28A2, KRT17P7, MS4A10, LGI1, RP11-144C15.2, SMIM22, AC110299.5, LGSN, Z97634.3, RP11-556O9.3,
PDE4C, RP11-100N21.1, KBTBD2, NPFFR1, MARVELD3, VENTXP4, RP11-371E8.4, SENP2, BANF1P3, CEP97, AOX3P, ZNF570, ACER1, SLC13A5, ZNF271P, CHIC2, MYH7B, FBXO27, AC005086.1, DRAXIN, SCN3B, GLB1L3, REEP3, ZNF8, SYP,
RP11-367O10.1, FFAR1, SMIM7, STMND1, CHST6, MOCOS, RP11-157L3.11, BEND6, BNIP3P11, SLC25A21, MAEL, ANKRD16, PLXDC1, PRR27, KIAA1210, CATSPERB, RP1-102G20.2, SLC1A2, KCNK3, RP11-1109M24.14, AP000349.1, AP000349.2, TMEM105, POPDC1, CTXND1,
SULT2A1, CRYZL1, LONRF2, PLA2G4C, RP3-406A7.3, SLC36A2, C3orf70, ZNF738, NMNAT1, LUZP2, HCAR1, GRAMD2A, RCOR3, HRG, ZNF969P, CCDC24, RFTN2, UPB1, RP11-368M16.6, MICU2, AC009963.4, LRTM1, ART3, AC110926.4, RP11-307A17.2,
RBFOX3, FFAR2, EML1, FUT2, RP11-673D15.9, PUS3, DEFA11P, LLNLF-187D8.1, SLC2A14, EMC9, TACC2, AC005040.3, AK7, RPL15P3, AGBL4, MOGAT3, RPL3P2, DPY19L4, LEP, CCDC40, RP11-676M6.1, CFAP96, PLPP2, RP11-329N22.2, TRPV3,
MRLN, FGD5P1, RERG, FRMPD1, CFAP74, PRR19, GABRA2, CCDC27, UBTFL7, SEC14L6, ARK2C, ADAM29, NTRK3, LL0XNC01-240C2.1, FER1L4, MOBP, PRKN, IQANK1, SCIN, FGFR2, RPL37P3, LYRM7, BEND2, FCSK, RP11-58E21.1,
PSPN, SSTR2, PCDHA9, ARID5B, RP11-483G21.3, CPAMD8, HAP1, ZNF121, FTLP6, ARID1B, LRRC74B, GGT6, HAT1, NADK2, WHAMM, AC109829.2, SCRG1, HMGB1P39, CCDC162P, AC004453.8, RP11-275F13.3, AIPL1, SMG1P7, STRC, MDS2,
RAB42, BRAP, CTD-2192J16.15, GORASP2, SMN1, SOS1, TRPT1, TIAM2, DRC8, BCORP1, EDA2R, KIF6, LRRC74BNL, NEMF, PDLIM3, DACT3, ZNF143, SLC7A14, EYS, OPA3, UQCRHL, AMD1P4, MTND4P30, ZNF891, AL137860.1,
TMPRSS7, SV2C, CA5A, SLC29A4, DNAJC22, AARD, CCT4P2, ZNF382, BSND, AS3MT, ELOCP33, CTB-167G5.6, ZIC1, ABCB5, KRT15, MDM4, CUBN, RIMS2, RP11-648O15.1, CA6, TMEM130, RP13-198D9.4, SIM2, HNRNPA1P60, AC066615.1,
ASAP3, HECW1, TCF23, POLN, RP13-130D24.1, PABIR3, RP11-762H8.2, ZFP14, FUT9, SPATA17, WDR31, OR7E11P, STRN3, SSPOP, ZBBX, RP3-399J4.1, TMC7, LYPD5, CA5B, TMEM263, RPS4XP16, IGLL3P, KLHL35, APOC1P1, EXOSC6
